Hermansky-Pudlak syndrome 7
Xenopus tropicalis, Alliance of Genome Resources disease annotations

A Hermansky-Pudlak syndrome that has material basis in homozygous mutation in the DTNBP1 gene on chromosome 6p22.3.

Identifier: DOID:0060545
Synonyms: DTNBP1-RELATED CONDITION; HPS7
Parent terms: is a Hermansky-Pudlak syndrome
Evidence codes: IEA electronic annotation

Associated genes (1):
- dtnbp1 (dystrobrevin binding protein 1): implicated via orthology, IEA based on DTNBP1 (Hsa), Dtnbp1 (Mmu)
